Organism: Homo sapiens
Source: SynGO

Annotated genes (1):
- HCN1 (hyperpolarization activated cyclic nucleotide gated potassium channel 1): PMID 21358644 (intacttissue, patchclamp, knockout, antagonist)

Synaptic term: intracellular cAMP-activated cation channel activity involved in regulation of presynaptic membrane potential
GO term: GO:0140232
